Organism: Homo sapiens
Source: Enrichr library Rare Diseases GeneRIF ARCHS4 Predictions
Set type: genes associated with a disease
Resource: https://www.ncbi.nlm.nih.gov/gene/about-generif

Genes (200):
KDM5C, TGFB1, FLNA, UPF1, RIPK1, LAP3, PTPN1, DCAF15, CMTR1, PFKFB3, LASP1, EHD1, ATXN2L, KDM2A, CARM1, GRN, TRAPPC10, UNC93B1, GRAMD1A, PLAUR, NUCB1, PIK3R5, LRP10, STX11, MYO1G,
MOGS, N4BP1, CAPNS1, PIM3, U2AF2, ZC3H12A, STAT6, SZRD1, SRC, GATAD2A, TNIP1, NFKB2, HNRNPUL1, NOP9, DHX37, METRNL, PLEKHM2, SDF4, MAN2B1, BAX, MSN, EMILIN2, TFE3, LYN, ARHGEF11,
KHSRP, LRRC59, AMPD3, GNB2, PXN, CHMP4B, CCAR2, CHPF2, ATXN7L3, RAB5C, KLF16, KHNYN, SBNO2, EHBP1L1, CTSZ, PRKCD, TYK2, TYMP, FAM120A, WDR1, PTBP1, TICAM1, GNAI2, SH3BP5L, ANAPC2,
HELZ2, TAP1, UBTF, SEPTIN9, ARHGEF2, NFKBIE, PBX2, ARHGEF18, EIF3B, TLN1, TNFRSF14, VASP, TATDN2, PNPLA6, TBC1D2B, MYO9B, GRK6, ICAM1, EHD4, RAPGEF1, ELL, ACTR3, FBRS, MSC, PILRA,
TNFRSF1B, IL10RA, SMG5, XPO6, CCDC71, FLII, LILRB2, TCIRG1, TNFAIP2, ATP13A3, LAMP1, NINJ1, ZDHHC5, HCK, TRAF1, GRINA, MAPKAPK2, MYH9, STK40, RAB35, CEBPB, GAK, DHX58, ANXA11, XAB2,
OSCAR, WDR81, GANAB, ADAR, EFHD2, HNRNPL, CD274, TKT, PPP1R18, NFKB1, INPPL1, PHRF1, PPP6R1, RNF19B, UBE2Z, TRIP10, TRIM25, CYTH1, SH3BP1, ACIN1, SLC6A6, B4GALT5, CSK, RELB, SLC15A3,
MGAT1, PICALM, PI4K2B, ADORA2A, HLA-A, SP1, CD40, MBD2, ACTR2, MAP2K3, BCL3, CAPZB, IER3, SART1, ELF4, ISY1-RAB43, PPIF, FURIN, IL4R, REXO1, ARAP1, NACC1, PACSIN2, EML3, RPS6KA1,
LITAF, IGF2R, SPHK1, EIF4G1, AP5B1, NCF2, NADK, LMNB1, BLTP2, SQOR, APH1A, USP12, OGFR, SUPT6H, SEC61A1, CSNK1G2, TMEM127, PLEKHO2, FOSL2, DNM2, NOD2, ZYX, ZNF710, ABCC1, KLF13

Gene set: Cervical intraepithelial neoplasia
